Organism: Homo sapiens
Source: Harmonizome dataset PFOCR Pathway Figure Associations 2024
Set type: pathway
Association: protein-pathway associations extracted from figures in published literature
Measurement: association by literature curation

Genes (14):
ARAF, BAD, CREB1, ELK1, FRS2, GRB2, MAPKAPK2, NODAL, NRAS, SHCBP1, SOST, SOX17, SP3, SP9

Set: PMC2390552__F7
Analysis of FGF signaling processes in ERK1MO and ERK2MO gene expression profiles (Pathway Figure Optical Character Recognition, )
Study: PMC2390552
Link: https://pfocr.wikipathways.org/figures/PMC2390552__F7.html
